Organism: Homo sapiens
Source: miEAA, miRPathDB Reactome mature

microRNAs (31):
hsa-miR-1238-5p, hsa-miR-1276, hsa-miR-1287-5p, hsa-miR-1293, hsa-miR-138-5p, hsa-miR-146a-3p, hsa-miR-296-3p, hsa-miR-34a-5p, hsa-miR-363-5p, hsa-miR-3935, hsa-miR-3940-5p, hsa-miR-4483, hsa-miR-4507, hsa-miR-4758-5p, hsa-miR-4766-5p, hsa-miR-5004-3p, hsa-miR-5693, hsa-miR-629-5p, hsa-miR-652-3p, hsa-miR-6745, hsa-miR-6748-5p, hsa-miR-6756-5p, hsa-miR-6766-5p, hsa-miR-6802-5p, hsa-miR-6822-3p,
hsa-miR-6839-3p, hsa-miR-760, hsa-miR-8057, hsa-miR-8078, hsa-miR-92b-5p, hsa-miR-98-5p

microRNA set: Depyrimidination
